Eosinophils, Blood
Mus musculus, singleCellBase

Subtypes: Eosinophil progenitors
Papers: Single cell transcriptomics identifies a unique adipose lineage cell population that regulates bone marrow environment | A single cell hematopoietic landscape resolves eight lineage trajectories and defects in Kit mutant Mouse | Single Cell Sequencing Analysis of Lizard Phagocytic Cell Populations and Their Role in Tail Regeneration | The myeloid type I interferon response to myocardial infarction begins in bone marrow and is regulated by Nrf2-activated macrophages
Tissue: Blood

Markers, PMID 32286228 (1):
- Prss57 (serine protease 57)

Markers, PMID 29588278 (2):
Prg2 Prg3

Markers, PMID 32337387 (1):
Siglece

Markers, PMID 32978242 (1):
Siglecf
